Organism: Homo sapiens
Source: MSigDB 2026.2.Hs, WikiPathways

Members (75):
CAMK2A, CAMK2B, CAMK2D, CAMK2G, CAMP, CAV1, CCL2, CD40, CD40LG, CXCL8, CYP24A1, CYP27B1, DEFB4A, DEFB4B, ETS1, HRAS, IFI27L2, IFI44L, IFNA2, IFNAR2, IFNG, IFNGR1, IFNGR2, IKBKB, IL6,
ISG15, JAK1, JUN, KRAS, MAPK1, MAPK11, MAPK12, MAPK13, MAPK14, MAPK3, MAPK7, MAPK8, MAPK9, MED1, NFKB1, NFKB2, NOD2, NRAS, OAS2, PLCB1, PLCB2, PLCB3, PLCB4, PLCD1, PLCE1,
PLCG2, PRKCA, PRKCB, PRKCD, PRKCE, PRKCG, PRKCH, PRKCQ, PRKCZ, RELB, RSAD2, RXRA, RXRB, RXRG, SP1, SP3, STAT1, STAT2, TLR2, TLR4, TLR8, TNF, TNFRSF1A, TYK2, VDR

Gene set: WP_NON_GENOMIC_ACTIONS_OF_1_25_DIHYDROXYVITAMIN_D3
Non genomic actions of 1 25 dihydroxyvitamin D3
Exact source: WP4341
